Organism: Homo sapiens
Source: miEAA, miRTarBase mature

microRNAs (1):
- hsa-miR-26b-5p

microRNA set: NDUFB1
